Organism: Homo sapiens
Source: Alliance of Genome Resources disease annotations
Evidence codes: IAGP association of genotype and phenotype

Associated genes (1):
- HTRA1 (HtrA serine peptidase 1): implicated, IAGP

Disease: autosomal recessive cerebral arteriopathy with subcortical infarcts and leukoencephalopathy 2
A CADASIL characterized by alopecia, spondylosis, and progressive motor dysfunction and dementia. Onset is usually in the second or third decade that has material basis in homozygous or compound heterozygous mutation in the HTRA1 gene on chromosome 10q26.
Identifier: DOID:0061228
Synonyms: CARASIL2; CARASIL syndrome 2; CEREBRAL AUTOSOMAL RECESSIVE ARTERIOPATHY WITH SUBCORTICAL INFARCTS AND LEUKOENCEPHALOPATHY; Cerebrovascular Disease with Thin Skin, Alopecia, and Disc Disease; Familial Young-Adult-Onset Arteriosclerotic Leukoencephalopathy with Alopecia and Lumbago without Arterial Hypertension; HTRA1-RELATED CEREBRAL SMALL VESSEL DISEASE
Parent terms: is a autosomal recessive disease; is a spinal disease; is a CADASIL; is a cerebral infarction; is a Leukoencephalopathies; is a alopecia
